ROCK1 (Rho associated coiled-coil containing protein kinase 1)
Homo sapiens, KEA3, BioGRID 2021 library

Content: binding partners from BioGRID

Interacting proteins (58):
- SLC9A1 (solute carrier family 9 member A1)
- CDC25A (cell division cycle 25A)
- GAB1 (GRB2 associated binding protein 1)
- WASHC4 (WASH complex subunit 4)
- SMURF1 (SMAD specific E3 ubiquitin protein ligase 1)
- POLR3C (RNA polymerase III subunit C)
- CFL1 (cofilin 1)
- RHOA (ras homolog family member A)
- MAGEB4 (MAGE family member B4)
- MON2 (MON2 regulator of endosome-to-Golgi trafficking)
- TRIM15 (tripartite motif containing 15)
- TNS2 (tensin 2)
- NTRK1 (neurotrophic receptor tyrosine kinase 1)
- ITSN2 (intersectin 2)
- XRCC5 (X-ray repair cross complementing 5)
- HGS (hepatocyte growth factor-regulated tyrosine kinase substrate)
- BRD4 (bromodomain containing 4)
- ADD2 (adducin 2)
- CDKN3 (cyclin dependent kinase inhibitor 3)
- UBE2M (ubiquitin conjugating enzyme E2 M)
- PLEKHA4 (pleckstrin homology domain containing A4)
- CDK15 (cyclin dependent kinase 15)
- MLC1 (modulator of VRAC current 1)
- FAM124A (family with sequence similarity 124 member A)
- MED23 (mediator complex subunit 23)
- CFAP206 (cilia and flagella associated protein 206)
- CASP7 (caspase 7)
- VIRMA (vir like m6A methyltransferase associated)
- SMAD2 (SMAD family member 2)
- CASP3 (caspase 3)
- ANKFY1 (ankyrin repeat and FYVE domain containing 1)
- TPPP (tubulin polymerization promoting protein)
- ELK4 (ETS transcription factor ELK4)
- NOTCH1 (notch receptor 1)
- CYLD (CYLD lysine 63 deubiquitinase)
- RND3 (Rho family GTPase 3)
- HNRNPA1 (heterogeneous nuclear ribonucleoprotein A1)
- NXF1 (nuclear RNA export factor 1)
- KRAS (KRas proto-oncogene, GTPase)
- WASHC2A (WASH complex subunit 2A)
- ANLN (anillin, actin binding protein)
- LAMP1 (lysosome associated membrane protein 1)
- HRAS (HRas proto-oncogene, GTPase)
- RAB5A (RAB5A, member RAS oncogene family)
- LMO2 (LIM domain only 2)
- RHOBTB1 (Rho related BTB domain containing 1)
- UBE2T (ubiquitin conjugating enzyme E2 T)
- PRKAR1A (protein kinase cAMP-dependent type I regulatory subunit alpha)
- ROCK2 (Rho associated coiled-coil containing protein kinase 2)
- PFN2 (profilin 2)
- PXN (paxillin)
- IKBKB (inhibitor of nuclear factor kappa B kinase subunit beta)
- TSG101 (tumor susceptibility 101)
- NEIL3 (nei like DNA glycosylase 3)
- NRAS (NRAS proto-oncogene, GTPase)
- LIMK2 (LIM domain kinase 2)
- IL20RA (interleukin 20 receptor subunit alpha)
- ARRB1 (arrestin beta 1)
